Phenotype: embryonic labial segment
Species: Drosophila melanogaster
Database: FlyBase phenotype annotations (phenotypic class, or the anatomical structure affected)
Description: Any labial segment of the embryo.
Identifier: FBbt:00000165
Synonyms: labial lobe
Parent terms: is a labial segment; is a embryonic gnathal segment

Genes whose perturbation gives this phenotype (16):
- hry (hairy): hry<25> PMID:10978284
- mod (modulo): mod<L6> PMID:7813788; mod<L8> PMID:7813788
- Scr (Sex combs reduced): Scr<unspecified>
- slp1 (sloppy paired 1): slp1<1> PMID:10978284
- prd (paired): prd<9> PMID:10978284
- ftz (fushi tarazu): ftz<11> PMID:10978284
- Ubx (Ultrabithorax): Ubx<hs.PG> (heat sensitive) PMID:1970762
- N (Notch): N<3> PMID:28305500
- hb (hunchback): hb<12> PMID:8001780; hb<15> PMID:10741965; hb<12> PMID:10978284; 3 more
- gt (giant): gt<XH> PMID:2504582; gt<X11> PMID:18493063; gt<X11> PMID:10978284; 1 more
- mam (mastermind): mam<5> PMID:28305500
- salm (spalt major): salm<unspecified>
- esc (extra sexcombs): esc<unspecified> PMID:6631324
- odd (odd skipped): odd<5> PMID:10978284
- tsh (teashirt): tsh<8> (ectopic) PMID:14973285
- tor (torso): tor<unspecified>
